Organism: Homo sapiens
Source: Gene Ontology annotations
Aspect: molecular function
Evidence codes: EXP inferred from experiment; IEA electronic annotation

Genes annotated directly (2):
- AKR1C1 (aldo-keto reductase family 1 member C1): enables, EXP PMID:10998348; IEA
- DHRS4 (dehydrogenase/reductase 4): enables, EXP PMID:18571493; EXP PMID:19056333; EXP PMID:23128527; IEA

GO term: 3-beta-hydroxy-5-beta-steroid dehydrogenase (NADP+) activity
Catalysis of the reaction: 3-beta-hydroxy-5-beta-pregnane-20-one + NADP+ = 5-beta-pregnan-3,20-dione + H+ + NADPH.
Identifier: GO:0033703
Parent terms: is a 3-beta-hydroxysteroid 3-dehydrogenase (NADP+) activity
